Organism: Caenorhabditis elegans
Source: Alliance of Genome Resources curated wild-type expression

Genes expressed here (5):
- ceh-36 (Homeobox protein ceh-36): (Nematoda Life Stage, in situ reporter) PMID:21041366
- egl-18 (Putative transcription factor egl-18): (Nematoda Life Stage, in situ reporter) PMID:11532911
- elt-6 (Transcription factor elt-6): (Nematoda Life Stage, in situ reporter) PMID:11532911
- hlh-2 (Helix-loop-helix protein hlh-2): (Nematoda Life Stage, in situ reporter) PMID:21041366
- ngn-1 (Helix-loop-helix protein ngn-1): (Nematoda Life Stage, in situ reporter) PMID:21041366

Structure: ABaraappaa
embryonic cell
Identifier: WBbt:0006636
Parent terms: is a embryonic cell
